Organism: Homo sapiens
Source: miEAA, miRBase Pubmed precursor

microRNAs (16):
- hsa-mir-3663
- hsa-mir-3909
- hsa-mir-3934
- hsa-mir-3935
- hsa-mir-3936
- hsa-mir-3937
- hsa-mir-3938
- hsa-mir-3939
- hsa-mir-3940
- hsa-mir-3941
- hsa-mir-3942
- hsa-mir-3943
- hsa-mir-3944
- hsa-mir-3945
- hsa-mir-548y
- hsa-mir-676

microRNA set: 20498841
